SLCO1C1
Homo sapiens, miEAA, NPInter mature

microRNAs (27):
- hsa-miR-1244
- hsa-miR-1282
- hsa-miR-1303
- hsa-miR-1915-3p
- hsa-miR-193a-3p
- hsa-miR-193b-3p
- hsa-miR-199a-3p
- hsa-miR-199b-3p
- hsa-miR-19a-3p
- hsa-miR-221-3p
- hsa-miR-3116
- hsa-miR-3129-5p
- hsa-miR-32-3p
- hsa-miR-338-3p
- hsa-miR-4259
- hsa-miR-4307
- hsa-miR-450b-3p
- hsa-miR-502-3p
- hsa-miR-505-3p
- hsa-miR-507
- hsa-miR-518a-3p
- hsa-miR-527
- hsa-miR-557
- hsa-miR-617
- hsa-miR-641
- hsa-miR-661
- hsa-miR-96-3p
